# 19377508-Table2

Organism: Homo sapiens
Source: Harmonizome dataset GeneSigDB Published Gene Signatures
Set type: PubMedID
Association: gene-PubMedID associations by PubMedID of publication reporting gene signature
Measurement: association by data aggregation

Genes (46):
- ACKR3 (atypical chemokine receptor 3)
- ADAMDEC1 (ADAM like decysin 1)
- BCL2 (BCL2 apoptosis regulator)
- BDKRB1 (bradykinin receptor B1)
- CAMK4 (calcium/calmodulin dependent protein kinase IV)
- CAVIN2 (caveolae associated protein 2)
- CCL17 (C-C motif chemokine ligand 17)
- CCL22 (C-C motif chemokine ligand 22)
- CD44 (CD44 molecule (IN blood group))
- CLIC2 (CLIC family member 2)
- CX3CL1 (C-X3-C motif chemokine ligand 1)
- DEPP1 (DEPP autophagy regulator 1)
- DMD (dystrophin)
- EPB41L4B (erythrocyte membrane protein band 4.1 like 4B)
- ESR1 (estrogen receptor 1)
- FBLN1 (fibulin 1)
- FSTL5 (follistatin like 5)
- GFRA1 (GDNF family receptor alpha 1)
- INPP4B (inositol polyphosphate-4-phosphatase type II B)
- IRF4 (interferon regulatory factor 4)
- KCNMB1 (potassium calcium-activated channel subfamily M regulatory beta subunit 1)
- KIF26B (kinesin family member 26B)
- MARCKS (myristoylated alanine rich protein kinase C substrate)
- MLPH (melanophilin)
- MNDA (myeloid cell nuclear differentiation antigen)
- MSR1 (macrophage scavenger receptor 1)
- NCAM2 (neural cell adhesion molecule 2)
- NFAM1 (NFAT activating protein with ITAM motif 1)
- PCOLCE2 (procollagen C-endopeptidase enhancer 2)
- PLD1 (phospholipase D1)
- PTGER4 (prostaglandin E receptor 4)
- PTPN3 (protein tyrosine phosphatase non-receptor type 3)
- PTPRN2 (protein tyrosine phosphatase receptor type N2)
- REL (REL proto-oncogene, NF-kB subunit)
- SEMA3A (semaphorin 3A)
- SERPINB10 (serpin family B member 10)
- SERTAD4 (SERTA domain containing 4)
- SERTAD4-AS1 (SERTAD4 antisense RNA 1)
- SGPP2 (sphingosine-1-phosphate phosphatase 2)
- SOCS2 (suppressor of cytokine signaling 2)
- SPATA16 (spermatogenesis associated 16)
- ST8SIA6 (ST8 alpha-N-acetyl-neuraminide alpha-2,8-sialyltransferase 6)
- TPCN2 (two pore segment channel 2)
- VCAM1 (vascular cell adhesion molecule 1)
- ZBTB32 (zinc finger and BTB domain containing 32)
- ZC3H12C (zinc finger CCCH-type containing 12C)

Study: PMID:19377508
Link: http://genesigdb.org/genesigdb/signaturedetail.jsp?signatureId=19377508-Table2
